# TRAF2

Organism: Homo sapiens
Source: miEAA, NPInter mature

microRNAs (15):
hsa-miR-1306-3p, hsa-miR-130a-3p, hsa-miR-130b-3p, hsa-miR-183-3p, hsa-miR-214-3p, hsa-miR-222-3p, hsa-miR-301a-3p, hsa-miR-301b-3p, hsa-miR-330-3p, hsa-miR-3666, hsa-miR-3681-3p, hsa-miR-4254, hsa-miR-4295, hsa-miR-454-3p, hsa-miR-532-3p
